Organism: Caenorhabditis elegans
Source: Gene Ontology annotations
Aspect: molecular function
Evidence codes: IBA biological aspect of ancestor; IEA electronic annotation; ISS sequence or structural similarity

Genes annotated directly (1):
- enol-1 (Enolase): enables, IEA; ISS; IBA

GO term: phosphopyruvate hydratase activity
Catalysis of the reaction: 2-phospho-D-glycerate = phosphoenolpyruvate + H2O.
Identifier: GO:0004634
Synonyms: 2-phospho-D-glycerate-hydrolase activity
Parent terms: is a hydro-lyase activity
